# TG(20:3(5Z,8Z,11Z)/18:3(6Z,9Z,12Z)/20:3(5Z,8Z,11Z))

Organism: Homo sapiens
Source: Harmonizome dataset HMDB Metabolites of Enzymes
Set type: metabolite
Association: protein-metabolite associations by manual literature curation
Measurement: association by literature curation

Genes (34):
- MOGAT1 (monoacylglycerol O-acyltransferase 1)
- SLC27A1 (solute carrier family 27 member 1)
- APOA1 (apolipoprotein A1)
- LIPE (lipase E, hormone sensitive type)
- DGAT1 (diacylglycerol O-acyltransferase 1)
- PNLIPRP2 (pancreatic lipase related protein 2 (gene/pseudogene))
- P4HB (prolyl 4-hydroxylase subunit beta)
- PLB1 (phospholipase B1)
- PNLIP (pancreatic lipase)
- LIPA (lipase A, lysosomal acid type)
- LPL (lipoprotein lipase)
- MOGAT2 (monoacylglycerol O-acyltransferase 2)
- LIPG (lipase G, endothelial type)
- CD36 (CD36 molecule (CD36 blood group))
- APOC3 (apolipoprotein C3)
- CPT1A (carnitine palmitoyltransferase 1A)
- CPT1B (carnitine palmitoyltransferase 1B)
- LIPC (lipase C, hepatic type)
- APOE (apolipoprotein E)
- APOA5 (apolipoprotein A5)
- MGLL (monoglyceride lipase)
- PNPLA4 (patatin like domain 4, phospholipase and triacylglycerol lipase)
- LIPF (lipase F, gastric type)
- PNLIPRP1 (pancreatic lipase related protein 1)
- CETP (cholesteryl ester transfer protein)
- CES1 (carboxylesterase 1)
- CPT2 (carnitine palmitoyltransferase 2)
- DGAT2 (diacylglycerol O-acyltransferase 2)
- MOGAT3 (monoacylglycerol O-acyltransferase 3)
- APOB (apolipoprotein B)
- MTTP (microsomal triglyceride transfer protein)
- APOA4 (apolipoprotein A4)
- PNPLA3 (patatin like domain 3, 1-acylglycerol-3-phosphate O-acyltransferase)
- CEL (carboxyl ester lipase)

Link: http://www.hmdb.ca/metabolites/HMDB51157
